# Simpson-Golabi-Behmel syndrome type 1

Organism: Xenopus tropicalis
Source: Alliance of Genome Resources disease annotations
Evidence codes: IEA electronic annotation

A syndrome characterized by pre- and postnatal overgrowth and craniofacial, skeletal, cardiac and renal abnormalities and has material basis in mutation in the gene encoding glypican-3 (GPC3) on chromosome Xq26.

Associated genes (1):
- gpc3 (glypican 3): implicated via orthology, IEA based on GPC3 (Hsa), Gpc3 (Mmu)

Identifier: DOID:0060248
Synonyms: bulldog syndrome; DGSX; DGSX Golabi-Rosen syndrome; dysplasia gigantism syndrome, X-linked; Golabi-Rosen syndrome; mental retardation-overgrowth syndrome
Parent terms: is a X-linked recessive disease; is a intellectual disability; is a congenital heart disease; is a syndrome; is a Cardiac Arrhythmias; is a Gigantism
